Organism: Homo sapiens
Source: Harmonizome dataset GO Molecular Function Annotations 2023
Set type: molecular function
Association: gene-molecular function associations from curated gene annotations
Measurement: association by literature curation

Genes (24):
- DPY19L1 (dpy-19 like C-mannosyltransferase 1)
- ALG1L2 (ALG1 chitobiosyldiphosphodolichol beta-mannosyltransferase like 2)
- ALG3 (ALG3 alpha-1,3- mannosyltransferase)
- ALG11 (ALG11 alpha-1,2-mannosyltransferase)
- PIGM (phosphatidylinositol glycan anchor biosynthesis class M)
- PIGV (phosphatidylinositol glycan anchor biosynthesis class V)
- DPY19L3 (dpy-19 like C-mannosyltransferase 3)
- ALG9 (ALG9 alpha-1,2-mannosyltransferase)
- ALG1 (ALG1 chitobiosyldiphosphodolichol beta-mannosyltransferase)
- PIGZ (phosphatidylinositol glycan anchor biosynthesis class Z (Gwada blood group))
- TMTC4 (transmembrane O-mannosyltransferase targeting cadherins 4)
- TMTC3 (transmembrane O-mannosyltransferase targeting cadherins 3)
- PIGB (phosphatidylinositol glycan anchor biosynthesis class B)
- ALG12 (ALG12 alpha-1,6-mannosyltransferase)
- TMTC1 (transmembrane O-mannosyltransferase targeting cadherins 1)
- DPY19L4 (dpy-19 like 4)
- POMT2 (protein O-mannosyltransferase 2)
- DPY19L2 (dpy-19 like 2)
- DPY19L2P2 (DPY19L2 pseudogene 2)
- TMTC2 (transmembrane O-mannosyltransferase targeting cadherins 2)
- PDCD6 (programmed cell death 6)
- DPM1 (dolichyl-phosphate mannosyltransferase subunit 1, catalytic)
- ALG8 (ALG8 alpha-1,3-glucosyltransferase)
- POMT1 (protein O-mannosyltransferase 1)

Gene set: mannosyltransferase activity
Catalysis of the transfer of a mannosyl group to an acceptor molecule, typically another carbohydrate or a lipid. (Gene Ontology, GO_0000030)
Link: http://amigo.geneontology.org/amigo/term/GO:0000030
